# TG(18:1(9Z)/20:3n6/20:4(8Z,11Z,14Z,17Z))

Organism: Homo sapiens
Source: Harmonizome dataset HMDB Metabolites of Enzymes
Set type: metabolite
Association: protein-metabolite associations by manual literature curation
Measurement: association by literature curation

Genes (34):
MGLL APOA4 LPL CPT2 LIPE PNPLA4 APOE LIPA LIPG CETP CES1 MOGAT3 APOA5 APOC3 PNLIPRP1 CPT1B APOB MOGAT2 PLB1 CPT1A LIPC DGAT2 PNLIPRP2 LIPF CD36
MOGAT1 PNLIP CEL SLC27A1 PNPLA3 P4HB DGAT1 APOA1 MTTP

Link: http://www.hmdb.ca/metabolites/HMDB50076
